# PD188283

Organism: Homo sapiens
Source: Probes & Drugs

Targets (11):
- HDAC10 (histone deacetylase 10): cellular pActivity 7.09
- HDAC9 (histone deacetylase 9): cellular pActivity 7.09
- HDAC1 (histone deacetylase 1): cellular pActivity 7.09
- HDAC8 (histone deacetylase 8): biochemical pActivity 6.72
- HDAC4 (histone deacetylase 4): cellular pActivity 7.09
- HDAC11 (histone deacetylase 11): cellular pActivity 7.09
- HDAC5 (histone deacetylase 5): cellular pActivity 7.09
- HDAC6 (histone deacetylase 6): cellular pActivity 7.09
- HDAC2 (histone deacetylase 2): cellular pActivity 7.09
- HDAC3 (histone deacetylase 3): cellular pActivity 7.09
- HDAC7 (histone deacetylase 7): cellular pActivity 7.09
